# positive regulation of transcription initiation from RNA polymerase II promoter

Organism: Homo sapiens
Source: miEAA, miRPathDB GO Biological process mature

microRNAs (5):
hsa-miR-200a-3p, hsa-miR-29b-3p, hsa-miR-9-5p, hsa-miR-300, hsa-miR-663a
